Cell type: Lake et al.Science.Ex6, Brain
Species: Homo sapiens
Database: CellMarker 2.0
Cell Ontology: CL:0000540
Papers: Neuronal subtypes and diversity revealed by single-nucleus RNA sequencing of the human brain. Science (New York, N.Y.) 2016 (PMID 27339989)
Tissue: Brain
Condition: normal

Marker genes (34):
- LUZP2 (leucine zipper protein 2): single-cell sequencing (PMID 27339989)
- CNTNAP3 (contactin associated protein family member 3): single-cell sequencing (PMID 27339989)
- HCRTR2 (hypocretin receptor 2): single-cell sequencing (PMID 27339989)
- ITGA8 (integrin subunit alpha 8): single-cell sequencing (PMID 27339989)
- ANKRD18A (ankyrin repeat domain 18A): single-cell sequencing (PMID 27339989)
- SEMA3E (semaphorin 3E): single-cell sequencing (PMID 27339989)
- RGS9 (regulator of G protein signaling 9): single-cell sequencing (PMID 27339989)
- ATP2C2 (ATPase secretory pathway Ca2+ transporting 2): single-cell sequencing (PMID 27339989)
- SYT6 (synaptotagmin 6): single-cell sequencing (PMID 27339989)
- PDE9A (phosphodiesterase 9A): single-cell sequencing (PMID 27339989)
- HS3ST4 (heparan sulfate-glucosamine 3-sulfotransferase 4): single-cell sequencing (PMID 27339989)
- SEMA5A (semaphorin 5A): single-cell sequencing (PMID 27339989)
- ZFHX3 (zinc finger homeobox 3): single-cell sequencing (PMID 27339989)
- TLE4 (TLE family member 4, transcriptional corepressor): single-cell sequencing (PMID 27339989)
- TSPAN18 (tetraspanin 18): single-cell sequencing (PMID 27339989)
- KIAA1217 (KIAA1217): single-cell sequencing (PMID 27339989)
- VAV2 (vav guanine nucleotide exchange factor 2): single-cell sequencing (PMID 27339989)
- GHR (growth hormone receptor): single-cell sequencing (PMID 27339989)
- ADAMTSL1 (ADAMTS like 1): single-cell sequencing (PMID 27339989)
- FEZF2 (FEZ family zinc finger 2): single-cell sequencing (PMID 27339989)
- SDK2 (sidekick cell adhesion molecule 2): single-cell sequencing (PMID 27339989)
- PCSK5 (proprotein convertase subtilisin/kexin type 5): single-cell sequencing (PMID 27339989)
- DCHS2 (dachsous cadherin-related 2): single-cell sequencing (PMID 27339989)
- RBM20 (RNA binding motif protein 20): single-cell sequencing (PMID 27339989)
- LRRC3B (leucine rich repeat containing 3B): single-cell sequencing (PMID 27339989)
- DLC1 (DLC1 Rho GTPase activating protein): single-cell sequencing (PMID 27339989)
- BCL11B (BCL11 transcription factor B): single-cell sequencing (PMID 27339989)
- SULF1 (sulfatase 1): single-cell sequencing (PMID 27339989)
- MCC (MCC regulator of Wnt signaling pathway): single-cell sequencing (PMID 27339989)
- RYR3 (ryanodine receptor 3): single-cell sequencing (PMID 27339989)
- ZNF385D (zinc finger protein 385D): single-cell sequencing (PMID 27339989)
- GRIK3 (glutamate ionotropic receptor kainate type subunit 3): single-cell sequencing (PMID 27339989)
- GRM4 (glutamate metabotropic receptor 4): single-cell sequencing (PMID 27339989)
- ABO (ABO, alpha 1-3-N-acetylgalactosaminyltransferase and alpha 1-3-galactosyltransferase): single-cell sequencing (PMID 27339989)
